microRNA set: CUCUAAA
Species: Homo sapiens
Database: miEAA, miRBase Seed family mature

microRNAs (1):
hsa-miR-520f-5p
